cuticle development
Sus scrofa, Gene Ontology annotations

The chemical reactions and pathways resulting in the formation of a cuticle, the outer layer of some animals and plants, which acts to prevent water loss.

Identifier: GO:0042335
Synonyms: cuticle anabolism; cuticle biosynthesis; cuticle biosynthetic process; cuticle formation; cuticle synthesis
Parent terms: is a anatomical structure development; part of multicellular organism development
Aspect: biological process
Evidence codes: IEA electronic annotation; ISS sequence or structural similarity

Genes annotated directly (2):
- DUOX1 (dual oxidase 1): involved in, IEA; ISS
- DUOX2 (dual oxidase 2): involved in, ISS
